# single-stranded RNA binding

Organism: Dictyostelium discoideum
Source: Gene Ontology annotations
Aspect: molecular function
Evidence codes: IBA biological aspect of ancestor; IDA direct assay; ISS sequence or structural similarity

Binding to single-stranded RNA.

Genes annotated directly (1):
- DDB_G0285973 (hypothetical protein): enables, IDA PMID:34718768

Genes annotated directly: enables, IBA (5):
- DDB_G0273165 (endonuclease V)
- DDB_G0273907 (endonuclease V)
- DDB_G0275469 (hypothetical protein)
- DDB_G0293328 (hypothetical protein)
- exosc10 (3'-5' exonuclease)

Genes annotated directly: enables, ISS (5):
agnA, agnB, agnC, agnD, agnE

Further genes annotated to more specific terms (10):
DDB_G0270816 DDB_G0274523 DDB_G0275459 DDB_G0292472 ddx1 pabpc1A pabpc1B pabpn1 pan3 u2af2

Identifier: GO:0003727
Synonyms: ssRNA binding
Parent terms: is a RNA binding
Child terms with annotated genes: poly-pyrimidine tract binding (1); poly-purine tract binding (9)
